PCDHA6 (Homo sapiens): relations recorded in MSigDB transcription factor motif sets

PCDHA6 has its expression controlled by LMO2; MAFG; MEF2A; TCF3; VSX1.